microRNA set: TRAM2
Species: Homo sapiens
Database: miEAA, miRTarBase mature

microRNAs (43):
hsa-miR-383-3p, hsa-miR-3617-3p, hsa-miR-98-5p, hsa-miR-3064-5p, hsa-miR-2681-5p, hsa-miR-363-3p, hsa-miR-367-3p, hsa-miR-3163, hsa-miR-8085, hsa-miR-29a-3p, hsa-miR-25-3p, hsa-miR-424-3p, hsa-miR-4430, hsa-miR-137-3p, hsa-miR-6504-5p, hsa-miR-32-5p, hsa-miR-3652, hsa-miR-6788-5p, hsa-miR-5787, hsa-miR-5192, hsa-miR-6077, hsa-miR-539-5p, hsa-miR-92a-3p, hsa-miR-30c-1-3p, hsa-miR-34a-3p,
hsa-miR-4454, hsa-miR-3065-3p, hsa-miR-6878-5p, hsa-miR-4428, hsa-miR-6888-5p, hsa-miR-3192-5p, hsa-miR-892b, hsa-miR-7-5p, hsa-miR-6731-5p, hsa-miR-122-5p, hsa-miR-26b-5p, hsa-miR-6842-3p, hsa-miR-5586-3p, hsa-miR-29c-3p, hsa-miR-92b-3p, hsa-miR-30c-2-3p, hsa-miR-4505, hsa-miR-29b-3p
